GO term: renal interstitial fibroblast development
Species: Bos taurus
Database: Gene Ontology annotations
Description: The process whose specific outcome is the progression of a renal interstitial fibroblast over time, from its formation to the mature structure.
Identifier: GO:0072141
Synonyms: kidney interstitial cell development
Parent terms: is a cell development; part of kidney interstitial fibroblast differentiation
Child terms with annotated genes: metanephric interstitial fibroblast development (1)
Aspect: biological process
Evidence codes: IEA electronic annotation

Genes annotated directly (1):
- HES1 (hes family bHLH transcription factor 1): involved in, IEA

Further genes annotated to more specific terms (1):
OSR1
